PMC2790753__F1
Homo sapiens, Harmonizome dataset PFOCR Pathway Figure Associations 2023

Microarray data for the genes in the pathway coined from the central genes in the KEGG pathways 'insulin signaling pathway' and 'adipocytokine signaling pathway' (Pathway Figure Optical Character Recognition, )

Study: PMC2790753
Link: https://pfocr.wikipathways.org/figures/PMC2790753__F1.html
Set type: pathway

Genes (43):
JAK2, LEPR, AKT1, ACSL1, TNFRSF1B, PFKP, SLC2A4, FASN, PPARG, STAT3, TRAF2, PFKL, ACSL4, SREBF1, RXRA, ADRB3, PPP1R3C, PCK1, EXOC7, ADIPOR1, PRKAG2, PGC, FLOT1, CPT2, LEP,
TNF, FLOT2, PRKAG1, RXRB, RELA, NFKBIA, ADIPOR2, NFKBIB, TRADD, SOCS3, IKBKG, CBL, JAK1, FOXO1, ACSL5, AKT2, CD36, IKBKB
